tetrahydrobiopterin biosynthetic process
Rattus norvegicus, Gene Ontology annotations

The chemical reactions and pathways resulting in the formation of tetrahydrobiopterin, the reduced form of biopterin (2-amino-4-hydroxy-6-(1,2-dihydroxypropyl)-pteridine). It functions as a hydroxylation coenzyme, e.g. in the conversion of phenylalanine to tyrosine.

Identifier: GO:0006729
Synonyms: 5,6,7,8-tetrahydrobiopterin biosynthetic process; tetrahydrobiopterin anabolism; tetrahydrobiopterin biosynthesis; tetrahydrobiopterin formation; tetrahydrobiopterin synthesis
Parent terms: is a diol biosynthetic process; is a pteridine-containing compound biosynthetic process; is a tetrahydrobiopterin metabolic process
Aspect: biological process
Evidence codes: IBA biological aspect of ancestor; IDA direct assay; IEA electronic annotation; IMP mutant phenotype; ISO sequence orthology; TAS traceable author statement

Genes annotated directly (6):
- Dhfr (dihydrofolate reductase): involved in, ISO
- Gch1 (GTP cyclohydrolase 1): involved in, IBA; ISO
- Pcbd1 (pterin-4 alpha-carbinolamine dehydratase 1): involved in, IEA
- Pts (6-pyruvoyl-tetrahydropterin synthase): acts upstream of or within, ISO | involved in, TAS PMID:1939130; IEA; IBA
- Qdpr (quinoid dihydropteridine reductase): involved in, IMP PMID:1898002; TAS PMID:3680258; IDA PMID:660556; IMP PMID:9235988; 1 more
- Spr (sepiapterin reductase): involved in, IMP PMID:2179471; TAS PMID:2201030; IEA; IBA; 1 more
